cell budding
Saccharomyces cerevisiae S288C, Gene Ontology annotations

A form of asexual reproduction, occurring in certain bacteria and fungi (e.g. yeasts) and some primitive animals in which an individual arises from a daughter cell formed by pinching off a part of the parent cell. The budlike outgrowths so formed may sometimes remain attached to the parent cell.

Identifier: GO:0007114
Parent terms: is a asexual reproduction; is a reproductive process in single-celled organism; is a cell division
Child terms with annotated genes: budding cell bud growth (26); axial cellular bud site selection (15); bipolar cellular bud site selection (16)
Aspect: biological process
Evidence codes: IGI genetic interaction; IMP mutant phenotype

Genes annotated directly (7):
- UBA4 (Uba4p): involved in, IGI with CLA4 PMID:14551258
- URM1 (ubiquitin-related modifier URM1): involved in, IGI with CLA4 PMID:14551258
- CMD1 (calmodulin): involved in, IMP PMID:8310294
- TAO3 (Tao3p): involved in, IMP PMID:11854408
- MNN10 (alpha-1,6-mannosyltransferase): involved in, IMP PMID:10037752
- TGL3 (bifunctional triglyceride lipase/lysophosphatidylethanolamine acyltransferase): involved in, IGI with TGL4 PMID:19150427; IMP PMID:19150427
- TGL4 (triacylglycerol lipase): involved in, IGI with TGL3 PMID:19150427; IMP PMID:19150427

Further genes annotated to more specific terms (44):
SPH1, ELM1, KIC1, STE20, MYO3, BUD2, DCW1, ERV14, RAX2, CDC42, NAP1, REI1, MYO5, VPS51, BUD6, BUD5, SOG2, KCC4, NBA1, HYM1, RHO1, PEF1, ATC1, BOI1, GIN4,
BUD3, PEA2, AXL2, RGA1, ROT1, VRP1, SYP1, SPA2, NIS1, CBK1, PAN1, RAX1, AXL1, BUD4, MOB2, RSR1, BOI2, BNI1, DFG5
